# Choline

Organism: Homo sapiens
Source: Harmonizome dataset MW Enzyme Metabolite Associations
Set type: metabolite
Association: protein-metabolite associations from low-throughput or high-throughput metabolomics studies
Measurement: association by data aggregation

A choline that is the parent compound of the cholines class, consisting of ethanolamine having three methyl substituents attached to the amino function. (Chemical Entities of Biological Interest Ontology, CHEBI_15354)

Genes (12):
ACHE, CHAT, CHDH, CHKA, CHKB, GPCPD1, PHOSPHO1, PLD1, PLD2, PLD3, PLD4, PTDSS1

Link: https://www.kegg.jp/entry/C00114
